Organism: Homo sapiens
Source: DSigDB
Evidence: ChEMBL activity

Targets (1):
- CYP3A4 (cytochrome P450 family 3 subfamily A member 4): Potency 25118.9 nM

Compound: AC1NFSZE
